# Golgi to plasma membrane protein transport (GO:0043001)

Organism: Homo sapiens
Source: miEAA, GO Annotations indirect mature

microRNAs (443):
hsa-miR-503-5p, hsa-miR-4458, hsa-miR-548x-3p, hsa-miR-186-5p, hsa-miR-8057, hsa-miR-6716-5p, hsa-miR-193b-3p, hsa-miR-4672, hsa-miR-765, hsa-miR-4712-5p, hsa-miR-20a-5p, hsa-miR-3129-3p, hsa-miR-4770, hsa-miR-6750-3p, hsa-let-7b-5p, hsa-miR-432-3p, hsa-miR-433-3p, hsa-miR-1184, hsa-miR-524-5p, hsa-miR-6088, hsa-miR-372-3p, hsa-miR-34a-5p, hsa-miR-760, hsa-miR-4697-3p, hsa-miR-6734-3p,
hsa-miR-5089-5p, hsa-miR-1233-5p, hsa-miR-526b-3p, hsa-miR-206, hsa-miR-136-5p, hsa-miR-142-3p, hsa-miR-3152-5p, hsa-miR-3127-3p, hsa-miR-6765-3p, hsa-miR-545-3p, hsa-miR-4731-5p, hsa-miR-16-5p, hsa-miR-4295, hsa-miR-3118, hsa-miR-6748-3p, hsa-let-7i-5p, hsa-miR-6871-3p, hsa-miR-5697, hsa-miR-6715b-3p, hsa-miR-30d-3p, hsa-miR-3681-5p, hsa-miR-150-5p, hsa-miR-16-2-3p, hsa-miR-6868-5p, hsa-miR-5699-3p,
hsa-miR-93-3p, hsa-miR-4703-3p, hsa-miR-936, hsa-miR-1301-3p, hsa-miR-6834-3p, hsa-miR-98-5p, hsa-miR-877-3p, hsa-miR-1229-5p, hsa-miR-302c-5p, hsa-miR-216b-3p, hsa-miR-199b-3p, hsa-miR-1307-3p, hsa-miR-320a-3p, hsa-let-7d-5p, hsa-miR-4654, hsa-miR-8485, hsa-miR-548ah-5p, hsa-miR-6807-5p, hsa-miR-1229-3p, hsa-miR-6741-3p, hsa-miR-338-5p, hsa-miR-4433a-3p, hsa-miR-4482-3p, hsa-miR-144-3p, hsa-miR-3183,
hsa-miR-375-3p, hsa-miR-30a-3p, hsa-miR-4796-3p, hsa-miR-922, hsa-miR-4466, hsa-miR-29b-3p, hsa-miR-100-5p, hsa-miR-205-5p, hsa-miR-186-3p, hsa-miR-599, hsa-miR-1295b-3p, hsa-let-7a-5p, hsa-miR-520d-5p, hsa-miR-143-3p, hsa-miR-539-5p, hsa-miR-6881-3p, hsa-miR-5006-3p, hsa-miR-30e-5p, hsa-miR-4769-3p, hsa-miR-507, hsa-miR-585-5p, hsa-miR-106b-5p, hsa-miR-6756-3p, hsa-miR-544b, hsa-miR-218-5p,
hsa-miR-623, hsa-miR-335-5p, hsa-miR-3691-5p, hsa-miR-185-5p, hsa-miR-429, hsa-miR-298, hsa-miR-29c-3p, hsa-miR-548j-3p, hsa-miR-4749-3p, hsa-miR-6513-5p, hsa-miR-92a-3p, hsa-miR-383-5p, hsa-miR-6890-3p, hsa-miR-140-3p, hsa-miR-548g-5p, hsa-miR-203a-3p, hsa-miR-6769b-3p, hsa-miR-7977, hsa-miR-3941, hsa-miR-299-5p, hsa-miR-6817-5p, hsa-miR-759, hsa-miR-6757-5p, hsa-miR-4768-3p, hsa-miR-3117-5p,
hsa-miR-887-5p, hsa-miR-519d-3p, hsa-miR-296-3p, hsa-miR-152-3p, hsa-miR-3680-3p, hsa-miR-520a-3p, hsa-miR-603, hsa-miR-224-5p, hsa-miR-7154-3p, hsa-miR-3133, hsa-miR-8088, hsa-miR-4774-3p, hsa-miR-5583-5p, hsa-miR-3122, hsa-miR-450b-3p, hsa-miR-3190-5p, hsa-miR-6851-5p, hsa-miR-548ah-3p, hsa-miR-4494, hsa-miR-6894-5p, hsa-miR-557, hsa-miR-16-1-3p, hsa-miR-1225-3p, hsa-miR-17-3p, hsa-miR-7847-3p,
hsa-miR-3923, hsa-miR-93-5p, hsa-miR-7852-3p, hsa-miR-142-5p, hsa-miR-3613-3p, hsa-miR-500b-3p, hsa-miR-302d-3p, hsa-miR-4666a-5p, hsa-miR-6861-5p, hsa-miR-6506-5p, hsa-miR-548am-3p, hsa-miR-7156-3p, hsa-miR-3135b, hsa-miR-6073, hsa-miR-3162-5p, hsa-miR-4799-3p, hsa-miR-3158-5p, hsa-miR-6832-3p, hsa-miR-6511a-3p, hsa-miR-484, hsa-miR-4276, hsa-miR-23a-3p, hsa-miR-197-3p, hsa-miR-4699-3p, hsa-miR-15b-5p,
hsa-miR-4797-5p, hsa-miR-4520-3p, hsa-miR-770-5p, hsa-miR-4720-5p, hsa-miR-4735-5p, hsa-miR-6805-3p, hsa-miR-19a-3p, hsa-miR-619-5p, hsa-let-7e-5p, hsa-miR-6849-5p, hsa-miR-6849-3p, hsa-miR-491-3p, hsa-miR-4764-5p, hsa-miR-6868-3p, hsa-miR-5688, hsa-miR-5002-3p, hsa-miR-6822-3p, hsa-miR-4769-5p, hsa-miR-769-3p, hsa-miR-548an, hsa-miR-222-3p, hsa-miR-4723-3p, hsa-miR-548aq-3p, hsa-miR-5589-5p, hsa-miR-6079,
hsa-miR-4638-5p, hsa-miR-6879-3p, hsa-miR-423-5p, hsa-miR-6507-3p, hsa-miR-2392, hsa-miR-520b-3p, hsa-miR-3186-5p, hsa-miR-598-5p, hsa-miR-3194-3p, hsa-miR-633, hsa-miR-5693, hsa-miR-325, hsa-miR-1277-5p, hsa-miR-301b-3p, hsa-miR-4279, hsa-miR-451b, hsa-miR-106a-5p, hsa-let-7f-5p, hsa-miR-511-3p, hsa-miR-495-3p, hsa-miR-548c-3p, hsa-miR-297, hsa-miR-30e-3p, hsa-miR-215-5p, hsa-miR-6835-3p,
hsa-miR-134-5p, hsa-miR-4671-3p, hsa-miR-19b-3p, hsa-miR-3692-5p, hsa-miR-6778-5p, hsa-miR-215-3p, hsa-miR-5682, hsa-miR-29a-3p, hsa-miR-302a-3p, hsa-miR-106a-3p, hsa-miR-4698, hsa-miR-493-3p, hsa-miR-450a-1-3p, hsa-miR-1244, hsa-miR-7-5p, hsa-miR-7154-5p, hsa-miR-3650, hsa-miR-32-5p, hsa-miR-224-3p, hsa-miR-148b-3p, hsa-miR-6787-3p, hsa-miR-302e, hsa-miR-487a-5p, hsa-miR-4500, hsa-miR-548f-5p,
hsa-miR-196a-5p, hsa-miR-3926, hsa-miR-4267, hsa-miR-4685-5p, hsa-miR-6089, hsa-miR-1185-2-3p, hsa-miR-196b-5p, hsa-miR-1297, hsa-miR-124-3p, hsa-miR-3691-3p, hsa-miR-331-3p, hsa-miR-3609, hsa-miR-21-5p, hsa-miR-3682-3p, hsa-miR-130b-3p, hsa-miR-548aj-3p, hsa-miR-6501-3p, hsa-miR-1185-1-3p, hsa-miR-3128, hsa-miR-3166, hsa-miR-1284, hsa-miR-20b-5p, hsa-miR-7113-5p, hsa-miR-3143, hsa-miR-197-5p,
hsa-miR-425-5p, hsa-miR-6789-3p, hsa-miR-128-3p, hsa-miR-1322, hsa-miR-3177-5p, hsa-miR-196a-3p, hsa-miR-302f, hsa-miR-3132, hsa-miR-7-2-3p, hsa-miR-6768-5p, hsa-miR-6862-3p, hsa-miR-519b-3p, hsa-miR-519c-3p, hsa-miR-30a-5p, hsa-miR-5680, hsa-miR-301a-3p, hsa-miR-4648, hsa-miR-589-3p, hsa-miR-590-3p, hsa-miR-4707-3p, hsa-miR-214-5p, hsa-let-7c-5p, hsa-miR-6735-3p, hsa-miR-329-5p, hsa-miR-302b-3p,
hsa-miR-744-5p, hsa-miR-6837-5p, hsa-miR-4446-5p, hsa-miR-6077, hsa-miR-103a-3p, hsa-miR-143-5p, hsa-miR-4756-3p, hsa-miR-3149, hsa-miR-1304-3p, hsa-miR-548ae-3p, hsa-miR-885-3p, hsa-miR-3666, hsa-miR-331-5p, hsa-miR-5588-5p, hsa-miR-4421, hsa-miR-504-3p, hsa-let-7f-2-3p, hsa-miR-362-3p, hsa-miR-125a-5p, hsa-miR-219b-3p, hsa-miR-320b, hsa-miR-5698, hsa-miR-487b-5p, hsa-miR-421, hsa-miR-1205,
hsa-miR-155-5p, hsa-miR-130a-3p, hsa-miR-5590-3p, hsa-miR-9-5p, hsa-miR-148a-3p, hsa-miR-615-3p, hsa-miR-1272, hsa-miR-675-5p, hsa-miR-9-3p, hsa-miR-30d-5p, hsa-miR-129-5p, hsa-miR-6509-5p, hsa-miR-1248, hsa-miR-1233-3p, hsa-miR-3190-3p, hsa-miR-107, hsa-miR-1-3p, hsa-miR-6773-3p, hsa-miR-5000-5p, hsa-miR-6840-3p, hsa-miR-26a-5p, hsa-miR-450b-5p, hsa-miR-222-5p, hsa-miR-518c-5p, hsa-miR-3913-5p,
hsa-miR-4422, hsa-let-7g-5p, hsa-miR-7159-3p, hsa-miR-4719, hsa-miR-2681-5p, hsa-miR-6511b-3p, hsa-miR-4252, hsa-miR-203b-3p, hsa-miR-548x-5p, hsa-miR-4258, hsa-miR-1237-3p, hsa-miR-3155b, hsa-miR-7162-3p, hsa-miR-342-3p, hsa-miR-3155a, hsa-miR-7111-3p, hsa-miR-30c-5p, hsa-miR-5691, hsa-miR-145-5p, hsa-miR-3652, hsa-miR-195-3p, hsa-miR-548aj-5p, hsa-miR-4786-5p, hsa-miR-519a-3p, hsa-miR-192-5p,
hsa-miR-122-5p, hsa-miR-6499-3p, hsa-miR-3529-3p, hsa-miR-548s, hsa-miR-520d-3p, hsa-miR-4775, hsa-miR-766-5p, hsa-miR-2276-5p, hsa-miR-4746-3p, hsa-miR-520e-3p, hsa-miR-324-3p, hsa-miR-6784-3p, hsa-miR-3129-5p, hsa-miR-17-5p, hsa-miR-567, hsa-miR-6780a-3p, hsa-miR-6513-3p, hsa-miR-595, hsa-miR-516b-5p, hsa-miR-204-5p, hsa-miR-195-5p, hsa-miR-200b-3p, hsa-miR-3667-3p, hsa-miR-6728-5p, hsa-miR-4430,
hsa-miR-548aw, hsa-miR-423-3p, hsa-miR-454-3p, hsa-miR-1468-3p, hsa-miR-5190, hsa-miR-5047, hsa-miR-522-3p, hsa-miR-92b-3p, hsa-miR-6796-3p, hsa-miR-3145-3p, hsa-miR-1255b-2-3p, hsa-miR-1913, hsa-miR-4438, hsa-miR-6516-5p, hsa-miR-1290, hsa-miR-4755-5p, hsa-miR-24-3p, hsa-miR-302c-3p, hsa-miR-198, hsa-miR-5197-3p, hsa-miR-1265, hsa-miR-199a-3p, hsa-miR-101-3p, hsa-miR-210-5p, hsa-miR-15a-5p,
hsa-miR-10b-3p, hsa-miR-26b-5p, hsa-miR-329-3p, hsa-miR-30b-5p, hsa-miR-7151-3p, hsa-miR-200c-3p, hsa-miR-211-5p, hsa-miR-4465, hsa-miR-520c-3p, hsa-miR-202-3p, hsa-miR-373-3p, hsa-miR-1279, hsa-miR-7-1-3p, hsa-miR-140-5p, hsa-miR-191-5p, hsa-miR-3689d, hsa-miR-4284, hsa-miR-499b-5p
